# aromatic amino acid transmembrane transporter activity

Organism: Gallus gallus
Source: Gene Ontology annotations
Aspect: molecular function
Evidence codes: IEA electronic annotation

Enables the transfer of aromatic amino acids from one side of a membrane to the other. Aromatic amino acids have an aromatic ring.

Genes annotated directly (1):
- SLC7A5 (solute carrier family 7 member 5): enables, IEA

Further genes annotated to more specific terms (7):
SLC36A4, SLC15A4, SLC7A1, PQLC2, SLC16A10, SLC16A2, SLC43A2

Identifier: GO:0015173
Parent terms: is a carboxylic acid transmembrane transporter activity
Child terms with annotated genes: L-histidine transmembrane transporter activity (3); L-tyrosine transmembrane transporter activity (2); L-phenylalanine transmembrane transporter activity (3); L-tryptophan transmembrane transporter activity (4)
